# histone H3K36 methyltransferase activity

Organism: Dictyostelium discoideum
Source: Gene Ontology annotations
Aspect: molecular function
Evidence codes: IBA biological aspect of ancestor; IDA direct assay; IEA electronic annotation

Catalysis of the reaction: S-adenosyl-L-methionine + histone H3 L-lysine (position 36) = S-adenosyl-L-homocysteine + histone H3 N6-methyl-L-lysine (position 36). This reaction is the addition of a methyl group to the lysine residue at position 36 of the histone H3 protein.

Genes annotated directly (2):
- DDB_G0268132 (SET domain-containing protein): enables, IDA PMID:20188556; IDA PMID:22600736; IEA; IBA
- DDB_G0293118 (hypothetical protein): enables, IBA

Identifier: GO:0046975
Synonyms: histone H3K36 methylase activity; histone lysine N-methyltransferase activity (H3-K36 specific); histone methylase activity (H3-K36 specific); histone methyltransferase activity (H3-K36 specific); histone-H3K36 methyltransferase activity
Parent terms: is a protein-lysine N-methyltransferase activity; is a histone H3 methyltransferase activity
